ANO7 (Homo sapiens): relations recorded in curated interaction databases

ANO7 interacts with ACTR2 (BioGRID) [PMID 32176628]; ACTR3 (BioGRID) [PMID 32176628]; AFG3L2 (BioGRID) [PMID 32176628]; ALDH18A1 (BioGRID) [PMID 32176628]; AP2B1 (BioGRID) [PMID 32176628]; ARPC2 (BioGRID) [PMID 32176628]; ARPC3 (BioGRID) [PMID 32176628]; ATP5F1B (BioGRID) [PMID 32176628]; ATRX (BioGRID) [PMID 32176628]; BANF1 (BioGRID) [PMID 32176628]; CAPZB (BioGRID) [PMID 32176628]; CCDC47 (BioGRID) [PMID 32176628]; CISD3 (BioGRID) [PMID 32176628]; COPG1 (BioGRID) [PMID 32176628]; COPG2 (BioGRID) [PMID 32176628]; CS (BioGRID) [PMID 32176628]; DDX20 (BioGRID) [PMID 32176628]; DDX52 (BioGRID) [PMID 32176628]; EIF4A1 (BioGRID) [PMID 32176628]; EIF6 (BioGRID) [PMID 32176628]; ELOA (BioGRID) [PMID 32176628]; EZH2 (BioGRID) [PMID 36517590]; FASN (BioGRID) [PMID 32176628]; FECH (BioGRID) [PMID 32176628]; GAR1 (BioGRID) [PMID 32176628].
ANO7 interacts with GARS1 (BioGRID) [PMID 32176628]; GFM1 (BioGRID) [PMID 32176628]; HNRNPH1 (BioGRID) [PMID 26760575]; HNRNPL (BioGRID) [PMID 32176628]; HSD17B10 (BioGRID) [PMID 32176628]; HSPA1A (BioGRID) [PMID 32176628]; HSPA1B (BioGRID) [PMID 32176628]; HSPA7 (BioGRID) [PMID 32176628]; IK (BioGRID) [PMID 32176628]; LLPH (BioGRID) [PMID 32176628]; MAP4 (BioGRID) [PMID 32176628]; MYO1D (BioGRID) [PMID 32176628]; MYO5C (BioGRID) [PMID 32176628]; NIPBL (BioGRID) [PMID 32176628]; NOL10 (BioGRID) [PMID 32176628]; NOLC1 (BioGRID) [PMID 32176628]; OTUD7B (BioGRID) [PMID 32176628]; PCBP1 (BioGRID) [PMID 32176628]; PCBP2 (BioGRID) [PMID 32176628]; PHGDH (BioGRID) [PMID 32176628]; PPP1CB (BioGRID) [PMID 32176628]; PPP1R10 (BioGRID) [PMID 32176628]; RAB1B (BioGRID) [PMID 32176628]; RAB5C (BioGRID) [PMID 32176628]; RBM15 (BioGRID) [PMID 32176628].
ANO7 interacts with RBX1 (BioGRID) [PMID 30349055]; RPA1 (BioGRID) [PMID 32176628]; SAP18 (BioGRID) [PMID 32176628]; SEC24B (BioGRID) [PMID 32176628]; SND1 (BioGRID) [PMID 32176628]; SNRNP200 (BioGRID) [PMID 32176628]; SREK1IP1 (BioGRID) [PMID 32176628]; STT3B (BioGRID) [PMID 32176628]; SUPT16H (BioGRID) [PMID 32176628]; TAF15 (BioGRID) [PMID 32176628]; TAF4 (BioGRID) [PMID 32176628]; TAOK1 (BioGRID) [PMID 32176628]; TCP1 (BioGRID) [PMID 32176628]; THOC1 (BioGRID) [PMID 32176628]; THOC5 (BioGRID) [PMID 32176628]; TIMM44 (BioGRID) [PMID 32176628]; TRAP1 (BioGRID) [PMID 32176628]; VIRMA (BioGRID) [PMID 29507755]; XPC (BioGRID) [PMID 32176628]; XRCC5 (BioGRID) [PMID 32176628].